# PMC7688147-pone.0242675.s002.xlsx-Laminaria Digitata ASV table-Unnamed 0 SRC

Organism: Homo sapiens
Source: Enrichr library Rummagene kinases
Set type: gene sets mined from supplementary tables of open-access papers
Resource: https://rummagene.com/

Genes (11):
- SP2 (Sp2 transcription factor)
- CFH (complement factor H)
- STK3 (serine/threonine kinase 3)
- DEFB1 (defensin beta 1)
- SP4 (Sp4 transcription factor)
- STK26 (serine/threonine kinase 26)
- MST1 (macrophage stimulating 1)
- SP3 (Sp3 transcription factor)
- STK24 (serine/threonine kinase 24)
- MST1L (macrophage stimulating 1 like (pseudogene))
- SP1 (Sp1 transcription factor)

Study: PMC7688147
